latent autoimmune diabetes in adults
Homo sapiens, Rat Genome Database disease ontology annotations

A type 1 diabetes mellitus that is characterized by a less intensive autoimmune process, highly variable β-cell destruction, different degrees of insulin resistance and heterogeneous titre and pattern of islet autoantibody, sharing features with both type 1 and type 2 diabetes mellitus.

Identifier: DOID:0080846
Synonyms: diabetes mellitus type 1.5; LADA; LADA, latent autoimmune diabetes in adults; latent autoimmune diabetes of adults; type 1.5 diabetes
Parent terms: is a type 1 diabetes mellitus
Evidence codes: IAGP association of genotype and phenotype

Genes annotated directly (1):
- CTLA4 (cytotoxic T-lymphocyte associated protein 4): IAGP PMID:12021137
